competitive fitness: decreased (part 7 of 27)
Saccharomyces cerevisiae S288C, Saccharomyces Genome Database phenotype annotations

The ability of a mutant strain to grow or survive under conditions of direct competition with wild type or other mutants.

Child terms with annotated genes: competitive fitness: decreased (ethanol) (1102); competitive fitness: decreased (nystatin) (126); competitive fitness: decreased (sodium chloride) (94); competitive fitness: decreased (galactose) (20); competitive fitness: decreased (glucitol) (15)

Genes whose perturbation gives this phenotype, continued:
- FKS3: null, homozygous diploid, competitive growth, synthetic oak exudate medium (OAK) PMID:23103169
- FLC2: null, systematic mutation set, alkaline conditions (pH 8) PMID:12140549; null, competitive growth, minimal medium, Relative fitness score: 0.994 PMID:18622397; null, homozygous diploid, competitive growth, glycerol medium (YPG) PMID:23103169
- FLO1: null, competitive growth, minimal medium, Relative fitness score: 0.992 PMID:18622397
- FLO10: null, homozygous diploid, competitive growth, synthetic oak exudate medium (OAK) PMID:23103169
- FLO11: null, homozygous diploid, competitive growth, glycerol medium (YPG) PMID:23103169
- FLO8: null, competitive growth, minimal medium, Relative fitness score: 0.999 PMID:18622397
- FLX1: null, competitive growth, minimal medium, Relative fitness score: 0.764 PMID:18622397; null, homozygous diploid, competitive growth, rich medium (YPD) w/6% ethanol (ETH) PMID:23103169; null, homozygous diploid, competitive growth, synthetic oak exudate medium (OAK) PMID:23103169
- FMC1: null, homozygous diploid, competitive growth, YPD (16 h) PMID:16738548; null, competitive growth, minimal medium, Relative fitness score: 0.96 PMID:18622397; null, homozygous diploid, competitive growth, rich medium (YPD) w/6% ethanol (ETH) PMID:23103169
- FMO1: null, competitive growth, minimal medium, Relative fitness score: 0.977 PMID:18622397
- FMP10: null, competitive growth, minimal medium, Relative fitness score: 0.997 PMID:18622397; null, homozygous diploid, competitive growth, glycerol medium (YPG) PMID:23103169; null, homozygous diploid, competitive growth, synthetic complete medium (SC) PMID:23103169
- FMP16: null, homozygous diploid, competitive growth, conditions that mimic Phase II of a batch fermentation (equi PMID:24040173
- FMP23: null, competitive growth, minimal medium, Relative fitness score: 0.995 PMID:18622397
- FMP25: null, homozygous diploid, competitive growth, glycerol medium (YPG) PMID:23103169
- FMP30: null, competitive growth, minimal medium, Relative fitness score: 0.953 PMID:18622397
- FMP32: null, competitive growth, minimal medium, Relative fitness score: 0.991 PMID:18622397
- FMP33: null, competitive growth, minimal medium, Relative fitness score: 0.992 PMID:18622397
- FMP42: null, competitive growth, minimal medium, Relative fitness score: 0.995 PMID:18622397
- FMP45: null, competitive growth, minimal medium, Relative fitness score: 0.984 PMID:18622397
- FMP48: null, competitive growth, minimal medium, Relative fitness score: 0.975 PMID:18622397; overexpression, competitive growth, decreased abundance within the barFLEX overexpression collection arrayed after 20 generations of poo PMID:23050238
- FMS1: null, competitive growth, minimal medium, Relative fitness score: 0.998 PMID:18622397
- FMT1: null, competitive growth, minimal medium, Relative fitness score: 0.997 PMID:18622397; null, homozygous diploid, competitive growth, glycerol medium (YPG) PMID:23103169
- FOB1: null, competitive growth, minimal medium, Relative fitness score: 0.981 PMID:18622397; overexpression, competitive growth, decreased abundance within the barFLEX overexpression collection arrayed after 20 generations of poo PMID:23050238
- FOL3: reduction of function, competitive growth, minimal medium, Relative fitness score: 0.998 PMID:18622397
- FOX2: null, competitive growth, minimal medium, Relative fitness score: 0.977 PMID:18622397
- FPR1 (peptidylprolyl isomerase FPR1): null, homozygous diploid, competitive growth, YPD, Relative fitness score: 0.952 PMID:15716499; null, competitive growth, minimal medium, Relative fitness score: 0.87 PMID:18622397; null, homozygous diploid, competitive growth, YPD PMID:23103169; 3 more
- FPR2: null, homozygous diploid, competitive growth, YPD, Relative fitness score: 0.838 PMID:15716499
- FPR3: null, competitive growth, minimal medium, Relative fitness score: 0.999 PMID:18622397
- FPS1: null, homozygous diploid, competitive growth, YPD (16 h) PMID:16738548; null, competitive growth, minimal medium, Relative fitness score: 0.932 PMID:18622397; null, homozygous diploid, competitive growth, rich medium (YPD) w/6% ethanol (ETH) PMID:23103169; 2 more
- FPT1: null, homozygous diploid, competitive growth, glycerol medium (YPG) PMID:23103169; null, homozygous diploid, competitive growth, synthetic oak exudate medium (OAK) PMID:23103169
- FPY1: null, systematic mutation set, synthetic complete medium (SC) PMID:12140549
- FRE1: null, competitive growth, minimal medium, Relative fitness score: 0.995 PMID:18622397; null, homozygous diploid, competitive growth, glycerol medium (YPG) PMID:23103169
- FRE2: null, competitive growth, minimal medium, Relative fitness score: 0.999 PMID:18622397
- FRE3: null, systematic mutation set, synthetic complete medium (SC) PMID:12140549; null, systematic mutation set, synthetic medium (synthetic complete - thr medium) PMID:12140549; null, competitive growth, minimal medium, Relative fitness score: 0.995 PMID:18622397
- FRE4: null, systematic mutation set, synthetic complete medium (SC) PMID:12140549; null, competitive growth, minimal medium, Relative fitness score: 0.992 PMID:18622397; null, homozygous diploid, competitive growth, glycerol medium (YPG) PMID:23103169
- FRE7: null, competitive growth, minimal medium, Relative fitness score: 0.973 PMID:18622397; null, homozygous diploid, competitive growth, glycerol medium (YPG) PMID:23103169
- FRE8: null, homozygous diploid, competitive growth, rich medium (YPD) w/6% ethanol (ETH) PMID:23103169
- FRK1: overexpression, competitive growth, decreased abundance within the barFLEX overexpression collection arrayed after 20 generations of poo PMID:23050238
- FRS2: reduction of function, competitive growth, minimal medium, Relative fitness score: 0.633 PMID:18622397
- FRT1: null, competitive growth, minimal medium, Relative fitness score: 0.978 PMID:18622397; null, homozygous diploid, competitive growth, synthetic complete medium (SC) PMID:23103169
- FRT2 (Frt2p): null, competitive growth, minimal medium, Relative fitness score: 0.971 PMID:18622397
- FSH1 (putative serine hydrolase): null, competitive growth, minimal medium, Relative fitness score: 0.999 PMID:18622397; null, homozygous diploid, competitive growth, rich medium (YPD) w/6% ethanol (ETH) PMID:23103169
- FSH2: null, competitive growth, minimal medium, Relative fitness score: 0.999 PMID:18622397
- FTH1: null, competitive growth, minimal medium, Relative fitness score: 0.997 PMID:18622397
- FTR1: null, systematic mutation set, alkaline conditions (pH 8) PMID:12140549; null, systematic mutation set, synthetic complete medium (SC) PMID:12140549; null, systematic mutation set, synthetic medium (minimal +his/leu/ura medium) PMID:12140549; 3 more
- FUB1: null, homozygous diploid, competitive growth, synthetic oak exudate medium (OAK) PMID:23103169; null, homozygous diploid, competitive growth, conditions that mimic Phase II of a batch fermentation (equi PMID:24040173
- FUI1: null, competitive growth, minimal medium, Relative fitness score: 0.994 PMID:18622397; null, homozygous diploid, competitive growth, YPD PMID:23103169; null, homozygous diploid, competitive growth, rich medium (YPD) w/6% ethanol (ETH) PMID:23103169; 1 more
- FUM1: null, homozygous diploid, competitive growth, YPD, Relative fitness score: 0.94 PMID:15716499; null, competitive growth, minimal medium, Relative fitness score: 0.978 PMID:18622397
- FUN12: overexpression, competitive growth, decreased abundance within the barFLEX overexpression collection arrayed after 20 generations of poo PMID:23050238; null, homozygous diploid, competitive growth, YPD PMID:23103169; null, homozygous diploid, competitive growth, glycerol medium (YPG) PMID:23103169; 3 more
- FUN26: null, competitive growth, minimal medium, Relative fitness score: 0.997 PMID:18622397
- FUN30: null, competitive growth, minimal medium, Relative fitness score: 0.992 PMID:18622397; overexpression, competitive growth, decreased abundance within the barFLEX overexpression collection arrayed after 20 generations of poo PMID:23050238
- FYV1 (Dubious open reading frame; unlikely to encode a functional protein, based on available experimental and comparative sequence data; not conserved in closely related Saccharomyces species; mutation decreases survival upon exposure to K1 killer toxin): null, homozygous diploid, competitive growth, YPD, Relative fitness score: 0.873 PMID:15716499; null, competitive growth, minimal medium, Relative fitness score: 0.789 PMID:18622397; null, homozygous diploid, competitive growth, YPD PMID:23103169; 4 more
- FYV12: null, homozygous diploid, competitive growth, YPD, Relative fitness score: 0.831 PMID:15716499; null, homozygous diploid, competitive growth, YPD (16 h) PMID:16738548; null, competitive growth, minimal medium, Relative fitness score: 0.982 PMID:18622397; 3 more
- FYV4: null, homozygous diploid, competitive growth, YPD, Relative fitness score: 0.841 PMID:15716499; null, competitive growth, minimal medium, Relative fitness score: 0.631 PMID:18622397; null, homozygous diploid, competitive growth, YPD PMID:23103169; 4 more
- FYV5: null, homozygous diploid, competitive growth, YPD, Relative fitness score: 0.793 PMID:15716499; null, homozygous diploid, competitive growth, YPD (16 h) PMID:16738548; null, homozygous diploid, competitive growth, YPD PMID:23103169; 2 more
- FYV6: null, homozygous diploid, competitive growth, YPD, Relative fitness score: 0.894 PMID:15716499
- FYV7: null, homozygous diploid, competitive growth, YPD, Relative fitness score: 0.766 PMID:15716499; null, homozygous diploid, competitive growth, YPD (16 h) PMID:16738548; null, homozygous diploid, competitive growth, YPD PMID:23103169; 3 more
- FYV8: null, competitive growth, minimal medium, Relative fitness score: 0.998 PMID:18622397; null, homozygous diploid, competitive growth, YPD PMID:23103169; null, homozygous diploid, competitive growth, synthetic complete medium (SC) PMID:23103169; 2 more
- FZO1: null, homozygous diploid, competitive growth, YPD, Relative fitness score: 0.885 PMID:15716499; overexpression, competitive growth, decreased abundance within the barFLEX overexpression collection arrayed after 20 generations of poo PMID:23050238; null, homozygous diploid, competitive growth, YPD PMID:23103169; 3 more
- GAA1: reduction of function, competitive growth, minimal medium, Relative fitness score: 0.710 PMID:18622397
- GAC1: null, systematic mutation set, synthetic medium (minimal +his/leu/ura medium) PMID:12140549; null, competitive growth, minimal medium, Relative fitness score: 0.971 PMID:18622397
- GAL1: null, competitive growth, minimal medium, Relative fitness score: 0.986 PMID:18622397; overexpression, competitive growth, decreased abundance within the barFLEX overexpression collection arrayed after 20 generations of poo PMID:23050238; null, homozygous diploid, competitive growth, YPD PMID:23103169; 3 more
- GAL10: null, competitive growth, minimal medium, Relative fitness score: 0.951 PMID:18622397
- GAL11: null, homozygous diploid, competitive growth, YPD, Relative fitness score: 0.811 PMID:15716499; null, homozygous diploid, competitive growth, YPD PMID:23103169; null, homozygous diploid, competitive growth, glycerol medium (YPG) PMID:23103169; 3 more
- GAL4: overexpression, competitive growth, decreased abundance within the barFLEX overexpression collection arrayed after 20 generations of poo PMID:23050238; null, homozygous diploid, competitive growth, synthetic oak exudate medium (OAK) PMID:23103169
- GAL7: null, competitive growth, minimal medium, Relative fitness score: 0.997 PMID:18622397
- GAL80 (transcription regulator GAL80): null, competitive growth, minimal medium, Relative fitness score: 0.994 PMID:18622397; null, homozygous diploid, competitive growth, glycerol medium (YPG) PMID:23103169; null, homozygous diploid, competitive growth, rich medium (YPD) w/6% ethanol (ETH) PMID:23103169; 1 more
- GAL83: null, homozygous diploid, competitive growth, glycerol medium (YPG) PMID:23103169; null, homozygous diploid, competitive growth, synthetic complete medium (SC) PMID:23103169
- GAP1: null, competitive growth, minimal medium, Relative fitness score: 0.99 PMID:18622397
- GAS1: null, homozygous diploid, competitive growth, YPD, Relative fitness score: 0.866 PMID:15716499; null, competitive growth, minimal medium, Relative fitness score: 0.706 PMID:18622397; null, homozygous diploid, competitive growth, YPD PMID:23103169; 4 more
- GAS3: null, competitive growth, minimal medium, Relative fitness score: 0.932 PMID:18622397
- GAS5: null, competitive growth, minimal medium, Relative fitness score: 0.993 PMID:18622397
- GAT1: null, homozygous diploid, competitive growth, synthetic oak exudate medium (OAK) PMID:23103169
- GAT4: null, competitive growth, minimal medium, Relative fitness score: 0.954 PMID:18622397; overexpression, competitive growth, decreased abundance within the barFLEX overexpression collection arrayed after 20 generations of poo PMID:23050238
- GBP2: null, competitive growth, minimal medium, Relative fitness score: 0.991 PMID:18622397; null, homozygous diploid, competitive growth, glycerol medium (YPG) PMID:23103169; null, homozygous diploid, competitive growth, rich medium (YPD) w/6% ethanol (ETH) PMID:23103169
- GCD1: reduction of function, competitive growth, minimal medium, Relative fitness score: 0.994 PMID:18622397
- GCD11: reduction of function, competitive growth, minimal medium, Relative fitness score: 0.901 PMID:18622397
- GCD14: reduction of function, competitive growth, minimal medium, Relative fitness score: 0.998 PMID:18622397
- GCD2: reduction of function, competitive growth, minimal medium, Relative fitness score: 0.992 PMID:18622397
- GCD7: reduction of function, competitive growth, minimal medium, Relative fitness score: 0.992 PMID:18622397
- GCN1 (Gcn1p): null, competitive growth, minimal medium, Relative fitness score: 0.945 PMID:18622397
- GCN2: null, systematic mutation set, alkaline conditions (pH 8) PMID:12140549; null, homozygous diploid, competitive growth, rich medium (YPD) w/6% ethanol (ETH) PMID:23103169; null, homozygous diploid, competitive growth, synthetic complete medium (SC) PMID:23103169
- GCN20: null, competitive growth, minimal medium, Relative fitness score: 0.947 PMID:18622397; null, homozygous diploid, competitive growth, rich medium (YPD) w/6% ethanol (ETH) PMID:23103169; null, homozygous diploid, competitive growth, synthetic complete medium (SC) PMID:23103169
- GCN3: null, systematic mutation set, synthetic medium (synthetic complete - trp medium) PMID:12140549; null, homozygous diploid, competitive growth, synthetic complete medium (SC) PMID:23103169
- GCN4: null, systematic mutation set, synthetic medium (minimal +his/leu/ura medium) PMID:12140549; null, systematic mutation set, synthetic medium (synthetic complete - trp medium) PMID:12140549; overexpression, competitive growth, decreased abundance within the barFLEX overexpression collection arrayed after 20 generations of poo PMID:23050238; 2 more
- GCN5: null, homozygous diploid, competitive growth, YPD, Relative fitness score: 0.863 PMID:15716499; null, homozygous diploid, competitive growth, YPD (16 h) PMID:16738548; null, homozygous diploid, competitive growth, YPD PMID:23103169; 4 more
- GCR1 (transcription regulator GCR1): reduction of function, competitive growth, minimal medium, Relative fitness score: 0.987 PMID:18622397
- GCR2: null, homozygous diploid, competitive growth, YPD, Relative fitness score: 0.892 PMID:15716499; null, competitive growth, minimal medium, Relative fitness score: 0.739 PMID:18622397; null, homozygous diploid, competitive growth, YPD PMID:23103169; 4 more
- GCS1: null, systematic mutation set, alkaline conditions (pH 8) PMID:12140549; null, systematic mutation set, synthetic medium (minimal +his/leu/ura medium) PMID:12140549; null, competitive growth, minimal medium, Relative fitness score: 0.948 PMID:18622397; 4 more
- GCV2: null, homozygous diploid, competitive growth, synthetic complete medium (SC) PMID:23103169
- GCV3: null, homozygous diploid, competitive growth, glycerol medium (YPG) PMID:23103169; null, homozygous diploid, competitive growth, rich medium (YPD) w/6% ethanol (ETH) PMID:23103169; null, homozygous diploid, competitive growth, synthetic complete medium (SC) PMID:23103169; 1 more
- GCY1: null, competitive growth, minimal medium, Relative fitness score: 0.961 PMID:18622397
- GDA1: null, systematic mutation set, alkaline conditions (pH 8) PMID:12140549; null, homozygous diploid, competitive growth, YPD, Relative fitness score: 0.968 PMID:15716499; null, competitive growth, minimal medium, Relative fitness score: 0.975 PMID:18622397; 4 more
- GDB1: null, homozygous diploid, competitive growth, synthetic complete medium (SC) PMID:23103169
- GDH1: null, systematic mutation set, alkaline conditions (pH 8) PMID:12140549; null, competitive growth, minimal medium, Relative fitness score: 0.989 PMID:18622397; null, homozygous diploid, competitive growth, synthetic complete medium (SC) PMID:23103169
- GDH2: null, competitive growth, minimal medium, Relative fitness score: 0.997 PMID:18622397; null, homozygous diploid, competitive growth, glycerol medium (YPG) PMID:23103169
- GDH3: null, competitive growth, minimal medium, Relative fitness score: 0.999 PMID:18622397
- GDS1: null, homozygous diploid, competitive growth, YPD, Relative fitness score: 0.971 PMID:15716499; null, competitive growth, minimal medium, Relative fitness score: 0.909 PMID:18622397; null, homozygous diploid, competitive growth, YPD PMID:23103169; 3 more
- GDT1: null, competitive growth, minimal medium, Relative fitness score: 0.967 PMID:18622397
- GEA1: null, competitive growth, minimal medium, Relative fitness score: 0.992 PMID:18622397
- GEF1: null, systematic mutation set, alkaline conditions (pH 8) PMID:12140549; null, systematic mutation set, synthetic medium (minimal +his/leu/ura medium) PMID:12140549; null, competitive growth, minimal medium, Relative fitness score: 0.911 PMID:18622397; 2 more
- GEM1: null, homozygous diploid, competitive growth, glycerol medium (YPG) PMID:23103169; null, homozygous diploid, competitive growth, rich medium (YPD) w/6% ethanol (ETH) PMID:23103169; null, homozygous diploid, competitive growth, synthetic complete medium (SC) PMID:23103169
- GEP3: null, homozygous diploid, competitive growth, YPD, Relative fitness score: 0.821 PMID:15716499; null, homozygous diploid, competitive growth, YPD (16 h) PMID:16738548; null, homozygous diploid, competitive growth, YPD PMID:23103169; 3 more
- GEP4: null, homozygous diploid, competitive growth, YPD, Relative fitness score: 0.863 PMID:15716499; null, homozygous diploid, competitive growth, YPD (16 h) PMID:16738548; null, homozygous diploid, competitive growth, YPD PMID:23103169; 3 more
- GEP5: null, homozygous diploid, competitive growth, YPD, Relative fitness score: 0.736 PMID:15716499; null, competitive growth, minimal medium, Relative fitness score: 0.962 PMID:18622397; null, homozygous diploid, competitive growth, YPD PMID:23103169; 3 more
- GEP7: null, competitive growth, minimal medium, Relative fitness score: 0.991 PMID:18622397; null, homozygous diploid, competitive growth, glycerol medium (YPG) PMID:23103169
- GET1: null, homozygous diploid, competitive growth, YPD, Relative fitness score: 0.94 PMID:15716499; null, competitive growth, minimal medium, Relative fitness score: 0.93 PMID:18622397; null, homozygous diploid, competitive growth, YPD PMID:23103169; 4 more
- GET2: null, homozygous diploid, competitive growth, YPD, Relative fitness score: 0.952 PMID:15716499; null, homozygous diploid, competitive growth, YPD (16 h) PMID:16738548; null, competitive growth, minimal medium, Relative fitness score: 0.773 PMID:18622397; 5 more
- GET3: null, competitive growth, minimal medium, Relative fitness score: 0.853 PMID:18622397; null, homozygous diploid, competitive growth, YPD PMID:23103169; null, homozygous diploid, competitive growth, glycerol medium (YPG) PMID:23103169; 3 more
- GET4 (protein GET4): null, competitive growth, minimal medium, Relative fitness score: 0.939 PMID:18622397
- GEX2: null, competitive growth, minimal medium, Relative fitness score: 0.951 PMID:18622397
- GFD1: null, competitive growth, minimal medium, Relative fitness score: 0.986 PMID:18622397
- GFD2: null, homozygous diploid, competitive growth, YPD PMID:23103169
- GGA1: null, competitive growth, minimal medium, Relative fitness score: 0.936 PMID:18622397
- GGA2: null, competitive growth, minimal medium, Relative fitness score: 0.899 PMID:18622397; null, homozygous diploid, competitive growth, glycerol medium (YPG) PMID:23103169; null, homozygous diploid, competitive growth, rich medium (YPD) w/6% ethanol (ETH) PMID:23103169
- GGC1: null, homozygous diploid, competitive growth, YPD, Relative fitness score: 0.863 PMID:15716499; null, homozygous diploid, competitive growth, YPD PMID:23103169; null, homozygous diploid, competitive growth, glycerol medium (YPG) PMID:23103169; 2 more
- GIC2: null, competitive growth, minimal medium, Relative fitness score: 0.997 PMID:18622397
- GID11: null, homozygous diploid, competitive growth, YPD, Relative fitness score: 0.789 PMID:15716499; null, homozygous diploid, competitive growth, YPD PMID:23103169; null, homozygous diploid, competitive growth, glycerol medium (YPG) PMID:23103169; 3 more
- GID12: null, competitive growth, minimal medium, Relative fitness score: 0.984 PMID:18622397
- GID7: null, competitive growth, minimal medium, Relative fitness score: 0.979 PMID:18622397; null, homozygous diploid, competitive growth, glycerol medium (YPG) PMID:23103169
- GID8: null, competitive growth, minimal medium, Relative fitness score: 0.961 PMID:18622397; null, homozygous diploid, competitive growth, glycerol medium (YPG) PMID:23103169; null, homozygous diploid, competitive growth, rich medium (YPD) w/6% ethanol (ETH) PMID:23103169
- GIM3 (tubulin-binding prefolding complex subunit GIM3): null, competitive growth, minimal medium, Relative fitness score: 0.988 PMID:18622397
- GIM4: null, homozygous diploid, competitive growth, YPD, Relative fitness score: 0.911 PMID:15716499; null, homozygous diploid, competitive growth, YPD (16 h) PMID:16738548; null, competitive growth, minimal medium, Relative fitness score: 0.924 PMID:18622397; 5 more
- GIM5: null, homozygous diploid, competitive growth, YPD, Relative fitness score: 0.858 PMID:15716499; null, homozygous diploid, competitive growth, YPD PMID:23103169; null, homozygous diploid, competitive growth, glycerol medium (YPG) PMID:23103169; 2 more
- GIN4: null, homozygous diploid, competitive growth, YPD, Relative fitness score: 0.759 PMID:15716499; null, homozygous diploid, competitive growth, YPD PMID:23103169; null, homozygous diploid, competitive growth, glycerol medium (YPG) PMID:23103169; 3 more
- GIP3: overexpression, competitive growth, decreased abundance within the barFLEX overexpression collection arrayed after 20 generations of poo PMID:23050238
- GIP4 (protein phosphatase regulator GIP4): overexpression, competitive growth, decreased abundance within the barFLEX overexpression collection arrayed after 20 generations of poo PMID:23050238
- GIR2: null, systematic mutation set, synthetic medium (synthetic complete - thr medium) PMID:12140549; null, competitive growth, minimal medium, Relative fitness score: 0.975 PMID:18622397
- GIS1: null, competitive growth, minimal medium, Relative fitness score: 0.992 PMID:18622397; overexpression, competitive growth, decreased abundance within the barFLEX overexpression collection arrayed after 20 generations of poo PMID:23050238
- GIS2: null, competitive growth, minimal medium, Relative fitness score: 0.992 PMID:18622397; null, homozygous diploid, competitive growth, synthetic complete medium (SC) PMID:23103169
- GIS3: null, competitive growth, minimal medium, Relative fitness score: 0.972 PMID:18622397
- GIS4: null, systematic mutation set, alkaline conditions (pH 8) PMID:12140549; null, homozygous diploid, competitive growth, rich medium (YPD) w/6% ethanol (ETH) PMID:23103169; null, homozygous diploid, competitive growth, synthetic complete medium (SC) PMID:23103169
- GIT1: null, homozygous diploid, competitive growth, YPD PMID:23103169; null, homozygous diploid, competitive growth, glycerol medium (YPG) PMID:23103169; null, homozygous diploid, competitive growth, rich medium (YPD) w/6% ethanol (ETH) PMID:23103169; 1 more
- GLC7: null, heterozygous diploid, competitive growth, YPD, Relative fitness score: 0.977 PMID:15716499; reduction of function, competitive growth, minimal medium, Relative fitness score: 0.852 PMID:18622397; overexpression, competitive growth, decreased abundance within the barFLEX overexpression collection arrayed after 20 generations of poo PMID:23050238
- GLC8: null, competitive growth, minimal medium, Relative fitness score: 0.984 PMID:18622397; overexpression, competitive growth, decreased abundance within the barFLEX overexpression collection arrayed after 20 generations of poo PMID:23050238; null, homozygous diploid, competitive growth, glycerol medium (YPG) PMID:23103169; 4 more
- GLE1 (nucleoporin GLE1): reduction of function, competitive growth, minimal medium, Relative fitness score: 0.996 PMID:18622397
- GLG1: null, competitive growth, minimal medium, Relative fitness score: 0.993 PMID:18622397
- GLG2: null, competitive growth, minimal medium, Relative fitness score: 0.971 PMID:18622397
- GLN3: null, homozygous diploid, competitive growth, YPD, Relative fitness score: 0.91 PMID:15716499; null, homozygous diploid, competitive growth, YPD (16 h) PMID:16738548; null, homozygous diploid, competitive growth, YPD PMID:23103169; 2 more
- GLO1: null, competitive growth, minimal medium, Relative fitness score: 0.997 PMID:18622397
- GLO2: null, competitive growth, minimal medium, Relative fitness score: 0.956 PMID:18622397
- GLO3: null, homozygous diploid, competitive growth, YPD, Relative fitness score: 0.8 PMID:15716499; null, homozygous diploid, competitive growth, YPD PMID:23103169; null, homozygous diploid, competitive growth, glycerol medium (YPG) PMID:23103169; 3 more
- GLR1: null, competitive growth, minimal medium, Relative fitness score: 0.979 PMID:18622397
- GLT1: null, competitive growth, minimal medium, Relative fitness score: 0.943 PMID:18622397
- GLY1: null, homozygous diploid, competitive growth, YPD, Relative fitness score: 0.844 PMID:15716499
- GMC1: null, competitive growth, minimal medium, Relative fitness score: 0.956 PMID:18622397
- GMC2: null, competitive growth, minimal medium, Relative fitness score: 0.978 PMID:18622397
- GMH1 (Gmh1p): null, competitive growth, minimal medium, Relative fitness score: 0.957 PMID:18622397
- GND1: null, homozygous diploid, competitive growth, YPD, Relative fitness score: 0.884 PMID:15716499; null, homozygous diploid, competitive growth, YPD PMID:23103169; null, homozygous diploid, competitive growth, glycerol medium (YPG) PMID:23103169; 3 more
- GNP1: null, competitive growth, minimal medium, Relative fitness score: 0.781 PMID:18622397
- GNT1: null, competitive growth, minimal medium, Relative fitness score: 0.983 PMID:18622397; null, homozygous diploid, competitive growth, synthetic complete medium (SC) PMID:23103169
- GON7: null, homozygous diploid, competitive growth, YPD, Relative fitness score: 0.957 PMID:15716499
- GOS1: null, homozygous diploid, competitive growth, YPD, Relative fitness score: 0.841 PMID:15716499; null, homozygous diploid, competitive growth, YPD (16 h) PMID:16738548; null, competitive growth, minimal medium, Relative fitness score: 0.827 PMID:18622397
- GOT1: null, competitive growth, minimal medium, Relative fitness score: 0.998 PMID:18622397
- GPA1: reduction of function, competitive growth, minimal medium, Relative fitness score: 0.997 PMID:18622397
- GPA2: null, homozygous diploid, competitive growth, YPD, Relative fitness score: 0.971 PMID:15716499; null, homozygous diploid, competitive growth, YPD (16 h) PMID:16738548; null, competitive growth PMID:21191185; 4 more
- GPB1: null, homozygous diploid, competitive growth, synthetic oak exudate medium (OAK) PMID:23103169
- GPB2 (Gpb2p): null, homozygous diploid, competitive growth, rich medium (YPD) w/6% ethanol (ETH) PMID:23103169; null, homozygous diploid, competitive growth, synthetic oak exudate medium (OAK) PMID:23103169
- GPC1: null, competitive growth, minimal medium, Relative fitness score: 0.998 PMID:18622397; null, homozygous diploid, competitive growth, conditions that mimic Phase II of a batch fermentation (equi PMID:24040173
- GPD1: null, homozygous diploid, competitive growth, rich medium (YPD) w/6% ethanol (ETH) PMID:23103169; null, homozygous diploid, competitive growth, synthetic complete medium (SC) PMID:23103169
- GPD2: null, competitive growth, minimal medium, Relative fitness score: 0.994 PMID:18622397
- GPH1: null, competitive growth, minimal medium, Relative fitness score: 0.997 PMID:18622397
- GPI12: reduction of function, competitive growth, minimal medium, Relative fitness score: 0.998 PMID:18622397
- GPI13: reduction of function, competitive growth, minimal medium, Relative fitness score: 0.994 PMID:18622397
- GPI15: reduction of function, competitive growth, minimal medium, Relative fitness score: 0.786 PMID:18622397
- GPI17: reduction of function, competitive growth, minimal medium, Relative fitness score: 0.982 PMID:18622397
- GPI18: reduction of function, competitive growth, minimal medium, Relative fitness score: 0.975 PMID:18622397
- GPI2 (phosphatidylinositol N-acetylglucosaminyltransferase): reduction of function, competitive growth, minimal medium, Relative fitness score: 0.999 PMID:18622397
- GPM2: null, homozygous diploid, competitive growth, synthetic oak exudate medium (OAK) PMID:23103169
- GPM3: null, homozygous diploid, competitive growth, synthetic oak exudate medium (OAK) PMID:23103169
- GPN3: reduction of function, competitive growth, minimal medium, Relative fitness score: 0.950 PMID:18622397
- GPP1: null, competitive growth, minimal medium, Relative fitness score: 0.941 PMID:18622397
- GPR1: null, homozygous diploid, competitive growth, YPD, Relative fitness score: 0.945 PMID:15716499; null, homozygous diploid, competitive growth, YPD PMID:23103169; null, homozygous diploid, competitive growth, glycerol medium (YPG) PMID:23103169; 3 more
